Precursor cell, Peripheral blood
Homo sapiens, CellMarker 2.0

Cell Ontology: CL:0011115
Papers: Longitudinal Multi-omics Analyses Identify Responses of Megakaryocytes, Erythroid Cells, and Plasmablasts as Hallmarks of Severe COVID-19. Immunity 2020 (PMID 33296687)
Tissue: Peripheral blood
Condition: normal

Marker genes (3):
- CD34 (CD34 molecule): experiment (PMID 33296687)
- ITGA4 (integrin subunit alpha 4): experiment (PMID 33296687)
- TUBA1A (tubulin alpha 1a): experiment (PMID 33296687)
